# Panc 03.27

Organism: Homo sapiens
Source: Enrichr library DepMap WG CRISPR Screens Sanger CellLines 2019
Set type: genes whose CRISPR knockout reduces the fitness of a cancer cell line
Resource: https://depmap.org/

Genes (350):
DEFB129, PIGC, GOLGA8M, RHOA, NUP188, TAF1D, RNF123, KDM8, FECH, GTF3C4, SLC44A3, STIL, RGPD2, TIMCC, CRIPT, SLC7A5, EAF1, EMC3, LST1, SMS, C14orf39, GPHRA, CHORDC1, TAX1BP3, NHLRC2,
WBP1, CENPT, LIMS4, SRPRB, CFAP20, NACA, SCAP, BUD13, DEF8, TFEC, PHF10, TNPO1, SUPT4H1, TBP, CELSR2, ZNF705G, MIS18A, HSP90B1, RFK, FBXO42, ADAR, ZMAT5, BARD1, PPP2R2A, GPR61,
TUBG2, PIK3C3, TIPARP, PGAM1, BDH2, ZMAT2, POLE3, IGLON5, SLC25A5, DLST, CCDC144A, ACLY, IPO7, ARPC2, RPN2, UBE3D, LGALS9, FAM86C1P, DIS3, UTP23, ACVR2A, UBE2N, H2BC5, RTTN, FMC1-LUC7L2,
PTPN20, CENPS, MST1, PDCL, LSM10, LGSN, EPOP, CPSF4, KRTAP5-3, TXNDC12, MTHFD1, KPNA4, RGP1, MSTO1, EEF2KMT, IDH3A, ARL4A, SNRPC, VPS53, CSTF1, INTS12, ZNF559, AGRP, CBLL1, NSMCE2,
INTS15, CIP2A, PRAC1, GTF3C5, CDRT15, CCDC144NL, MRGPRD, EPHA10, KDF1, TCEAL7, BAP1, KRTAP4-7, MEMO1, RNF13, ACTR1A, AMD1, XRN1, PLA2G10, METAP1, TRIP13, KMT5B, KNTC1, NXF2, MCPH1, LYRM2,
PAXBP1, HUS1, EFR3A, EIF4E2, RIC1, ACTB, NDOR1, DGCR6, GPR137, PKIG, TYMS, MT1B, CKS2, OIP5, UCHL5, EXOC5, RPS19BP1, TSHB, UFC1, TUBE1, SIGLEC11, SHLD2, MBTPS1, SPRR1B, DNAJC9,
TMEM123, GTF2IRD2, LARP1B, PARD6B, CEP170B, EGFR, RAB10, KCNJ9, KRTAP5-8, MAEA, GAB4, PTMA, ARPC3, CCNB1, RBSN, NXF1, TBCE, NSMCE3, ERCC6-PGBD3, NSMCE1, UQCRH, DNAJB13, PC, UROD, AKTIP,
LYZL2, MUC20, VPS4B, ALG6, GTF3C3, SMG7, EOGT, CBX3, H4C11, P2RY6, EAPP, PSMG1, ALG10B, TIAL1, IFNL2, FADD, RB1CC1, TCERG1, ATF4, CAB39, BRI3, TTC19, WDR74, ACIN1, RPAIN,
TBCC, PIGK, RELA, CCNL1, WDR73, ANGPTL5, SLC7A1, SASS6, PDS5A, GRK2, MOB4, EIF1AY, GTF2IRD2B, UBE2W, FAM25A, USP17L10, H3C1, PPP4R2, PSMG2, DCTN1, KRTAP9-6, TMEM242, GRAMD1C, TRPM7, ZNF486,
UBE2S, DDX51, CFLAR, CPOX, CCAR1, RAB6A, GTF2H2, KRTAP19-6, C22orf46P, LCMT1, LIMS1, UBE2H, PFAS, NFYB, VPS37A, ACTR8, NOP53, RPL26L1, F11R, SNAP23, INO80B, BBS5, GPX4, PTDSS1, MYO15A,
NDE1, SPNS1, FDPS, GEN1, PPP1CA, RASGRP2, CRIPTO, TAX1BP1, WDR7, VDAC3, WDR26, FAM133B, ZNF284, LLPH, UROS, THRAP3, ZNHIT6, DNAJB6, USP18, KRTAP4-4, AP1S2, PDCD2, ZNF429, H2BC21, ARHGAP11A,
HIKESHI, UGT1A6, RNASEK, NT5C3A, FAAP24, NDUFAB1, PARN, CD3D, ZNF543, EXOC1, UBE2D2, NOC4L, RPGRIP1L, USP36, H2BC12, E2F6, TPTE2, DEFB114, CCDC38, H2AB1, FNBP4, COXFA4, INTS10, CTNND1, ANP32B,
MBTPS2, RNF103-CHMP3, RTEL1, GCLM, IDI1, MED29, DPAGT1, KATNB1, ELP5, HEPN1, KRT81, NOP9, SNX25, MRPL48, EMC7, BRAT1, TPI1, CDH1, ZNF593, CXADR, RNF4, PPP2CA, CERS2, ZNF705D, PRDX3,
CMTR1, VNN2, PAAF1, NSMCE4A, SCGB2A2, KRTAP5-5, RNF11, MT1H, SDHB, RAP1B, ZNF559-ZNF177, DROSHA, TUBD1, TOR1AIP2, HGS, SYT15, MYH9, TFDP1, CCNC, NCKAP1, FAM168A, ZNF143, TPRKB, NADK, YPEL5
